Curated Gene Ontology annotations of one organism
Evidence codes: ISS sequence or structural similarity

mitochondrial inner membrane (cellular component, GO:0005743)
- MT-ND4L (NADH-ubiquinone oxidoreductase chain 4L): located in, ISS

respiratory chain complex I (cellular component, GO:0045271)
- MT-ND4L: part of, ISS

NADH dehydrogenase (ubiquinone) activity (molecular function, GO:0008137)
- MT-ND4L: enables, ISS

Organism: Neophoca cinerea
